Organism: Homo sapiens
Source: Probes & Drugs

Targets (10):
- AMPC: biochemical pActivity 5.45
- LMNA (lamin A/C): biochemical pActivity 4.45
- MAPT (microtubule associated protein tau): biochemical pActivity 4.5
- IMPA1 (inositol monophosphatase 1): biochemical pActivity 6.65
- KDM4E (lysine demethylase 4E): biochemical pActivity 4.55
- RORC (RAR related orphan receptor C): biochemical pActivity 5.05
- GPR55 (G protein-coupled receptor 55): biochemical pActivity 6.04
- NTSR1 (neurotensin receptor 1): biochemical pActivity 5.54
- KMT2A (lysine methyltransferase 2A): biochemical pActivity 4.15
- ALDH1A1 (aldehyde dehydrogenase 1 family member A1): biochemical pActivity 5.02

Compound: PD225868
